Organism: Xenopus tropicalis
Source: Alliance of Genome Resources disease annotations
Evidence codes: IEA electronic annotation

Associated genes (2):
- kars1 (lysyl-tRNA synthetase 1): implicated via orthology, IEA based on KRS1 (Sce)
- vps11 (VPS11, CORVET/HOPS core subunit): implicated via orthology, IEA based on vps11 (Dre)

Disease: hypomyelinating leukoencephalopathy
An autosomal dominant cerebellar ataxia that is characterized by nystagmus, spasticity, and a distinct pattern of MRI abnormalities.
Identifier: DOID:0050987
Parent terms: is a autosomal dominant cerebellar ataxia; is a Leukoencephalopathies
